# basement membrane assembly involved in embryonic body morphogenesis

Organism: Danio rerio
Source: ZFIN single-gene phenotypes, by affected structure or process
Aspect: biological process

Any basement membrane assembly that is involved in embryonic body morphogenesis.

Genes whose perturbation gives this phenotype (1):
- pxdn (peroxidasin): (process quality) EKW + MO1-pxdn ZDB-PUB-140213-16

Identifier: GO:2001197
Parent terms: is a cellular component assembly involved in morphogenesis; is a basement membrane assembly; part of embryonic body morphogenesis
